GABA(A) receptor (GABAR)
Therapeutic Target Database, successful target



Drugs by highest clinical status
Approved: Ganaxolone
Phase 3: PH94B NS (modulator); OV101
Phase 2/3: Padsevonil
Phase 2: BTD-001 (antagonist); SAGE-324; Evt201
